Organism: Homo sapiens
Source: ChEA3 tissue library, retina
Content: genes co-expressed with the factor in samples of this tissue

Co-expressed genes (300):
HMGXB4, ZNF137P, ZNF845, PITPNB, ZBTB33, MORF4L2, ZNF565, XRN2, NKRF, SRR, JADE3, AC084219.2, ATP11C, CTD-2583A14.11, ARMCX6, LL22NC03-80A10.6, SMARCA1, NXT2, MCM3AP, SRRD, RBBP9, ZC3H7A, UBE2G1, XXBAC-B562F10.11, AP2B1,
ASXL1, UBE2V1, USP27X, ADNP, TBC1D20, MBTPS2, UBE2Z, PHF6, CABYR, RPL23AP81, TM9SF4, MCTS2, CTC-471F3.5, IFT52, MTCP1, ZNF468, MED14, RNFT1, AF011889.5, PRRG1, NONO, BTG3, MGME1, UBE2A, FBXO7,
OGT, ARMCX5, IST1, ZNF473, RBMX2, MORC2, ZNF304, SNRPD3, ZNF222, ANP32B, TMEM185A, PPP4R1L, DHX40, RGL4, FMR1, ANKFY1, TAF4, EIF3L, YTHDF1, YWHAB, KRT10-AS1, ATG4A, GID8, ARMCX3, MORF4L1,
LRCH2, ZNF45, ZMYM3, VAMP7, TGIF2-RAB5IF, TMEM50A, ABCB7, LRRC3, NPIPA7, SS18L1, RPRD1B, GMIP, TOP1, RPL26, IGLV5-52, AP000275.65, FERP1, AC006449.1, AC006449.2, ZSCAN32, HSPA13, ZNF749, HIRA, PBDC1, AP3S1,
RBM12, NPIPA3, APP, ENOX2, VSIG10L, ATXN10, TMLHE, CTD-2331H12.5, OSER1, RNF185, VAT1, CTA-246H3.11, DSTNP1, IMPACT, ZNF823, FAM199X, GPR107, TRPC4AP, MED12, EIF3D, TTI1, NUP50, HEATR6, RAB28P5, CCT8,
MED31, ZCCHC3, AC006486.9, MTPN, PDPR, CASK, RNF24, PABPC5, RPS4X, ZNF175, C19orf12, C21orf91, ANKHD1-EIF4EBP3, FMNL2, AC009120.3, SF3A1, ZNF18, ZNF846, PCBP2, SMG8, YWHAE, FAM156A, ATXN1L, GABPA, ZNF57,
RALGAPB, PSME3, ARL2-SNX15, SPIN2B, MRPL45, PLCG1, AMOT, CRK, DYNC1LI2, CTNNBL1, RRAGB, EIF2AK1, RAE1, TAFAZZIN, IDH1, RAB6A, PATL1, JPT2, RBFOX2, CLCN5, VN1R83P, SLC25A17, PHF13, DDX3X, RP11-298I3.5,
RADX, CHD3, KLHL36, ACTR5, WASF2, RTCB, LL0XNC01-116E7.1, PRRC1, UBE2R2, MAPRE1, CPNE1, SS18, SNX6, ZNF146, YBEY, EEF1A1, HDX, LSM14B, C18orf54, IFNGR2, POLG2, RBMX, CTDSP2, EOLA2, SH3BGRL,
ZDHHC9, NRBP2, MTCYBP21, CYB561D1, TGOLN2, PLD2, ZNF416, GLG1, DOCK11, GZF1, ZNF182, SIN3B, GANAB, RBM41, ZNF235, WDR82, POFUT2, DSG2, SEC63, RNF114, TEAD2, CTC-559E9.6, JOSD1, SRSF6, XRCC6,
ARFGEF2, TAF15, ARMCX2, CTNND1, CHTF8, RTL10, TBX22, ZNF280C, RANP4, KLHL13, FRG1BP, PREP, RAB1A, AIDA, SEPTIN2, ST13, RP11-15H20.8, FECH, ZNF227, RBMS1, ADIPOR2, UBA1, FGD1, ZXDB, RGP1,
DERL2, DLST, CTD-3199J23.6, CTA-963H5.5, N4BP1, SNX12, ZNF561, ACAA2, ZFP90, BTN2A1, TOM1L1, CETN2, COPA, DIDO1, PHKA2, SERTAD3, EWSR1, STX16-NPEPL1, TGIF2, CSNK1D, ZNF217, TMSB15B, TAB2, RP1-290F12.3, ZNF841,
SCAF4, CH507-9B2.4, RBM3, RTL6, UXT, ELMO2, AMER1, RPL7AP10, ZNF550, RP11-346E8.1, STX16, HMGN4, CDC42, CTDSPL, SLC5A3, CPEB2, TMEM123, ATMIN, WASH4P, PHF23, SPIN4, VAPB, PRKAR1A, KIAA0930, TMX3

Transcription factor: ZNF449 (zinc finger protein 449)
